# (S)-2-hydroxyglutarate dehydrogenase activity

Organism: Schizosaccharomyces pombe
Source: Gene Ontology annotations
Aspect: molecular function
Evidence codes: IEA electronic annotation

Catalysis of the reaction: (S)-2-hydroxyglutarate + acceptor = 2-oxoglutarate + reduced acceptor.

Genes annotated directly (1):
- ser3 (D-3 phosphoglycerate dehydrogenase Ser3): enables, IEA

Identifier: GO:0047545
Parent terms: is a oxidoreductase activity, acting on CH-OH group of donors
